Organism: Homo sapiens
Source: ChEA3 tissue library, pancreas
Content: genes co-expressed with the factor in samples of this tissue

Co-expressed genes (300):
CHERP, MAP7D1, SCAF1, STRN4, ZNF865, SH3GL1, ZNF628, RAVER1, MLLT1, SETD1A, MAP1S, PTBP1, UPF1, AP2A1, PPP1R26, CIC, SAMD1, ZNF574, SKI, TMEM129, FBRS, ERF, ZNF282, WDR24, KHSRP,
CASKIN2, TBC1D10B, NELFB, ZNF512B, ZNF598, ZNF768, ARHGAP39, NCLN, MBD3, PRKCSH, PTPN23, PRR12, TMEM250, PKN1, RFX1, ARHGDIA, FBXL19, AP5B1, ATAD3A, REXO1, INTS1, B4GALT2, LIMK1, PPP6R1, MAZ,
SCRIB, ZNF219, TRAF7, ZBTB45, MGAT4B, SCAMP4, RP11-958N24.1, PPAN-P2RY11, GPC1, MED25, MEX3D, SMPD4, DDX54, CSNK1G2, TCF3, AGRN, GMEB2, DVL1, PEX14, SF3A2, FBRSL1, NDOR1, INPP5E, TMEM184B, PIK3R2,
PGAP6, AKT1, SIX5, SACK1H, POLD1, REPIN1, MIDN, TBL3, MICALL1, CARD10, NACC1, ZNF213, CITED4, DVL3, BCL9L, MED16, PIEZO1, ZNF777, CRAMP1, KLHL26, GATAD2A, BCAR1, RPTOR, KLF16, ZC3H18,
BTBD2, HCFC1, ATN1, ZNF837, ZNF787, ZYX, RAB43, ZNF579, DAGLA, ELL, SLC2A4RG, RAI1, HACL2, POLRMT, TRIM28, AHDC1, AXIN1, NHSL3, SGTA, ZNF316, EDC4, PHRF1, TAB1, SART1, BICRA,
MTA1, C19orf47, ATXN7L3, RBM42, SEPTIN9, SAMD10, MEN1, TMEM201, FIZ1, DAZAP1, TLNRD1, CNOT3, AP3D1, KLC2, ATXN2L, FLYWCH1, XAB2, CHMP1A, NCOR2, GGN, PELP1, RPS6KA4, SLC4A2, DPP9, RNF44,
CAPN1, ZNF358, MAML1, SPNS1, PANX2, AKT1S1, ITPK1, GLIS2, PKD1P1, GIPC1, KIF7, MAP3K11, CLCN7, MED22, CIZ1, BAP1, NELFA, PRAG1, INPPL1, RNF40, CACTIN, ATP13A1, PCNX3, PEX10, ZC3H4,
CUEDC1, CPTP, PIGQ, TAS1R3, TRIM8, DOT1L, ATG9A, VSIR, ZBTB42, NADK, SNAPC4, TRIOBP, CTBP1, TAF6, ZNF646, LRRC14, RPUSD1, CENPB, RFNG, HNRNPUL1, ILF3, TMEM132A, CCDC120, MOGS, PKP3,
ABL1, ORAI1, ARHGEF18, NECTIN2, CCDC85C, PITPNM1, FZR1, GNB2, GPS1, NCDN, ZDHHC8, METRNL, RALY, MBOAT7, RP11-1212A22.1, RIPOR1, RNF31, WDR81, SGSH, HSF1, MIER2, CLUH, PATZ1, TNRC18, GTPBP3,
NOC4L, KMT2B, SETD1B, FKBP8, NUP62, EPHA2, CAMSAP3, CAPN15, AGAP3, TRMT61A, PNPLA6, PRRC2A, WNT10A, MED15, MAP2K7, LAMA5, PAQR4, GNA11, SDF4, XYLT2, MAN2B1, PIP5K1C, ULK1, NR2F6, FBXL14,
GJD3, ATP13A2, FLII, NR1H2, SRRT, HSPG2, KIAA2013, CRTC1, PACS2, CNOT12, HYAL2, DENND4B, DNAAF5, CTB-50L17.10, VAC14, ATG2A, GJB3, ZNF687, JUP, PWWP2B, EPN1, BOK, ABHD16B, TFE3, TTYH3,
ZNF703, BAG6, PROSER2, PSMD3, MYO1C, ZC3H7B, NAA60, CEP131, TPRN, RP11-274B21.4, HGS, EVI5L, CDR2L, TAF4, RBM10, RXRA, MARVELD1, TOMM40, TSC22D4, TAOK2, PLXNB2, CSNK1D, SPINDOC, MARK2, NIBAN2

Transcription factor: WIZ (WIZ zinc finger)
